amino acid:sodium symporter activity
Xenopus tropicalis, Gene Ontology annotations

Enables the transfer of a solute or solutes from one side of a membrane to the other according to the reaction: amino acid(out) + Na+(out) = amino acid(in) + Na+(in).

Identifier: GO:0005283
Synonyms: sodium/excitatory amino acid symporter activity; sodium:amino acid symporter activity
Parent terms: is a amino acid:monoatomic cation symporter activity; is a solute:sodium symporter activity
Child terms with annotated genes: neutral L-amino acid:sodium symporter activity (2); proline:sodium symporter activity (4); gamma-aminobutyric acid:sodium:chloride symporter activity (7); neutral, basic amino acid:sodium:chloride symporter activity (2); glutamate:sodium symporter activity (7); alanine:sodium symporter activity (1)
Aspect: molecular function
Evidence codes: IBA biological aspect of ancestor; IEA electronic annotation; ISS sequence or structural similarity

Genes annotated directly (3):
- slc38a2 (solute carrier family 38 member 2): enables, ISS
- slc6a7l (solute carrier family 6 member 7 like): enables, IBA
- slc6a9 (solute carrier family 6 member 9): enables, IEA; IBA

Further genes annotated to more specific terms (20):
- slc1a6 (solute carrier family 1 (high affinity aspartate/glutamate transporter), member 6)
- slc6a14 (solute carrier family 6 member 14, gene 1)
- slc1a7 (solute carrier family 1 (glutamate transporter), member 7)
- slc6a8 (solute carrier family 6 member 8)
- slc6a15 (solute carrier family 6 (neutral amino acid transporter), member 15)
- slc6a14.2 (solute carrier family 6 member 14, gene 2)
- slc6a8l (solute carrier family 6 (neurotransmitter transporter), member 8 like)
- slc6a5 (solute carrier family 6 member 5)
- LOC100496635 (excitatory amino acid transporter 2)
- slc1a1 (solute carrier family 1 (neuronal/epithelial high affinity glutamate transporter, system Xag), member 1)
- LOC100496215 (excitatory amino acid transporter 5)
- slc1a2 (solute carrier family 1 member 2)
- slc6a1 (solute carrier family 6 (neurotransmitter transporter), member 1)
- slc6a7 (solute carrier family 6 member 7)
- slc6a20 (solute carrier family 6 (proline IMINO transporter), member 20)
- XB5944457
- slc6a6 (solute carrier family 6 member 6)
- slc1a3 (solute carrier family 1 member 3)
- slc6a12 (solute carrier family 6 (neurotransmitter transporter), member 12)
- slc6a11 (solute carrier family 6 member 11)
